hyperprolinemia type 1
Rattus norvegicus, Alliance of Genome Resources disease annotations

A hyperprolinemia that has material basis in homozygous or compound heterozygous mutation in the proline dehydrogenase gene on chromosome 22q11.

Identifier: DOID:0080542
Synonyms: HPI; Hyperprolinemia Type I; HYRPRO1; proline dehydrogenase deficiency; proline hydrogenase deficiency; proline oxidase deficiency
Parent terms: is a autosomal recessive disease; is a hyperprolinemia
Evidence codes: IEA electronic annotation

Associated genes (1):
- Prodh1 (proline dehydrogenase 1): implicated via orthology, IEA based on PRODH (Hsa); IEA based on slgA (Dme)
